Phenotype: increased urine flow rate
Species: Mus musculus
Database: Mouse Genome Informatics, Mammalian Phenotype annotations of single-gene genotypes
Description: increased volume of urine produced in a specified period of time
Identifier: MP:0011431
Synonyms: elevation of urinary volume; increase in urine flow; increased urinary flow rate
Parent terms: is a abnormal urination

Genes whose perturbation gives this phenotype (6):
- Agt (angiotensinogen): Agt<tm1Ii>/Agt<tm1Ii> PMID:9507206
- Bbs10 (Bardet-Biedl syndrome 10): Bbs10<tm1.2Vmar>/Bbs10<tm1.2Vmar> PMID:26273430
- Nlrp6 (NLR family, pyrin domain containing 6): Nlrp6<tm1Opaz>/Nlrp6<tm1Opaz> PMID:20923861
- Os (oligosyndactylism): Os/Os<+> PMID:8430831
- Slc14a2 (solute carrier family 14 (urea transporter), member 2): Slc14a2<tm1Raf>/Slc14a2<tm1Raf> PMID:15123796; Slc14a2<tm1Raf>/Slc14a2<tm1Raf> PMID:15829709
- Umod (uromodulin): Umod<Urehd1>/Umod<+> PMID:23748428
